astroblast
Homo sapiens, Harmonizome dataset TISSUES Text-mining Tissue Protein Expression Evidence Scores

An embryonic astrocyte. (BRENDA Tissue and Enzyme Source Ontology, BTO_0000098)

Set type: tissue
Association: protein-tissue associations from automated text-mining of biomedical literature
Measurement: association by text-mining

Genes (1870):
GLUL GMFB ENTPD2 VIM TRNAU1AP DPP9 DPP8 GFAP PDS5B OLIG2 NT5E PRB3 PPA1 PTGDR NONO PPP1R14A ACHE SERPINE2 BCHE ENO2 MME SLC2A1 FBL IDH1 FGF2
GJA1 FBLL1 NES TYMP FGF1 TP53 CNTF MDH2 MDH1 PXN PROS1 AKT1 NF1 EGFR LAP3 CASP3 CDKN1A MGMT PTEN BAX IL1B MMP2 TNFSF10 BCL2L1 FN1
JUN ANXA5 PROM1 CASP9 CASP8 TNF STAT3 MMP9 BIRC5 MTOR CCND1 CDK2 TACR1 PRKDC MET CDKN2A PARP1 TOP1 CDK4 HIF1A H2AX VEGFA DNMT3B PLAU NFKBIA
TGFB1 FASLG IL6 TERT CRYAB NGF PFDN1 TAC1 PTN FOSB ATG5 MIR21 TNC SRC EGR1 DNTT MDM2 ABCG2 DIABLO HSP90AA1 ATM TGFB2 XIAP RAC1 RAC3
CEP162 CDKN1B BECN1 IFNB1 HGF TIMP2 TP53TG5 YEATS4 ABCC3 HDAC9 SLC6A1 CDC25C P2RY2 SRSF1 SLC1A3 CHEK1 RPS6KB1 IL1A E2F4 COX8A PDGFB CXCL8 PTPN11 FOS SARS1
LGI1 FBXO17 CASP7 ITGAV NOTCH2NLA NOTCH2 TIMP1 MIR184 ATP10B CDK1 NOTCH1 THBS1 CEP350 ZNF320 IL13 SEMA6B CD44 ING4 CDK6 LDLR PEA15 IFNA1 PTPRZ1 ADAM17 TGIF2LX
STAT1 TNS1 CTSB HSPA4 RFX1 SEBOX P2RY6 AIFM1 GLB1 ABCB1 TSPO MIR145 BCL2 MAPK3 PDCD4 CA9 MMP1 EIF2AK3 FLT1 PTGS2 HGFAC GDF15 ATG7 MAP2 MBTPS1
ADCY2 ICAM1 MAPK8 LRRC4 MAP4 TMEM14A TFPI2 PRKD2 PPARA LRRFIP1 CSTB BMI1 P2RY14 TXLNA CCNB1 PTPRD GTF3C5 CTSS PTPN12 NDRG1 MCRIP2 LAMA4 GALC SPARC HRH1
RSL1D1 MIR137 ABCC1 MIR221 CCNK NRP1 MDK ADAM10 MAPT CSF2 RECK PPARG RBL2 TAT PIK3CA SYF2 AQP4 P2RY1 MAGED4B MAGED4 APOE ADGRB1 IGF1 IDO1 PCDH18
CHI3L2 ST8SIA3 XRCC2 MGAT3 PLG P2RX7 CCR5 SOX2 XRCC6 PITX1 GPR132 PLK1 HPD PRNP BACE1 CUL9 CARD6 GDNF MUC5B F2R FGFR1 P2RY11 PPAN-P2RY11 BAD APAF1
PDGFRB BIRC3 LGALS1 AEBP1 JAK2 FPR1 CDC42 SMUG1 TFRC SPAG1 CD4 ERBB2 SEMA3B PI15 FOCAD MAP1LC3B WNT2 RAD51 GSK3B PLXNA1 CAV1 CASP6 ARF4 IFIT1 COL16A1
SEC23IP HRAS DAP3 PSEN1 SEMA3G CCL2 SP1 KAT5 SFN ULK1 STIP1 GUCY1A1 CRK BIRC2 BFAR DAO CARD17P ARHGAP21 ST6GAL1 CDH2 SQSTM1 SC5D PCNA ERN1 MMP3
FGF9 PLA2G4A SOD2 CTSL BCAR1 ST6GAL2 SKP2 CNR1 WEE1 TACR3 RB1 FOSL1 H3-3B H3-3A H3-7 CAT SPOCK3 MTDH MIR222 CXCL10 GRIA4 ZHX2 TNFRSF10B CDK7 CALM3
CALM2 CALM1 COQ8A FURIN MT2A VCAN EAPP LIN54 PDGFRA ADM RHBDD1 BCL2L11 CXADR GRP SPHK1 ANKHD1 CHI3L1 EFNA1 PCBP2 SLC1A2 SETDB1 TYRO3 RAP2B RAB1B SAR1A
PLEKHA1 ARF3 BNIP3L EFL1 TMEM183A ANXA2 FHL3 GSTA4 PSMG1 PTPRB BLZF1 ADAM23 DUSP11 DDX5 DES PARP2 CCN1 IFIT2 EEF2K MRPS7 GPR17 GUCY1B1 ANGPT2 P2RY4 TNFRSF10C
MAPK14 P2RX1 PDGFA PLD2 OSM BCL2L12 GSTA3 GFPT2 DECR1 GSTA2 CORO1C SDC3 GSTA1 HMOX1 XRCC5 ATAD3A CDK20 RAP1B MAPK9 VCL CALB1 KNG1 DNASE1L3 DUSP5 SEMA3A
SRR RBPJ ASIC1 TCFL5 ATF4 CSAD AKT2 VCAM1 CARD10 SIRPA AKT3 ILK IGFBP7 SEPHS1 PLK2 CXCR4 MCL1 MIR10B MT1E DCX HMGB1 IGHV3-30 MMP24 SSBP3 S1PR2
MIR17 NSMAF SCN3B GNA12 GADD45A NTN4 COL18A1 COX6A1 ING1 LRIG3 KIF5B C5AR1 RICTOR PTBP1 CREB1 KIF23 TAP1 MX2 IGF1R ETS1 DEDD FABP7 ULK3 IL13RA2 C3AR1
RPS6 ITGA11 SMC4 HOXD10 GAPDH SLC1A6 ATF5 HLA-B NPC1 GRB2 SIM2 SYNJ2 S100B NPC2 FNDC3B P2RX2 BDNF ADARB2 FAP USH2A ATF3 CXCL12 SLC26A11 JAK1 P2RX3
ALOX5 TIGAR FNTA DOHH PRKCH SYP NR2C2 CSPG4 NUCLEOLIN NMB IQGAP1 HIC1 SOX14 F3 HBA1 NMBR INPPL1 MMP7 ESRRG RASL10A CD177 P2RX4 GRPR S1PR1 NCAN
TMSB10 LGALS8 PDE4DIP MLC1 NUMA1 JAG1 RIOK2 RET GLI1 ADAM28 ATF1 DNM2 MMP21 RIOK1 SYNM GRIA1 BCAN TBXA2R GABRA1 ERAP2 SPAST MT3 RBFOX3 PLCG1 LIG4
AIF1 CHRM3 TF TH MBP EIF4EBP1 MANF PRMT1 ALK GPR162 SCGB1D1 APP MMP28 F2RL1 RNF138 KIF11 HK1 IGF2 CDKN2B ABCA1 RSU1 NDUFV2 HLA-G RAD50 HMGCS1
TET3 FGFR2 SFRP4 NDRG2 IGFBP5 ADK L1CAM FSCN2 HSPA8 HBA2 CIITA NT5C2 PLA2G10 NTN1 NF2 PDE4C CCRL2 SLC29A1 ARF6 TEN1 CCR3 IL1RN SLC29A2 LHFPL5 FEN1
ADGRE2 SPANXD FRMD5 XBP1 GLS2 MXD4 CEMIP TNFRSF12A EMC10 PHLPP1 KCNJ10 EPHA2 CDH1 PDE4A HEPACAM SERPINE1 ST8SIA1 KLF8 CLU MMP14 CCND3 TNFRSF19 NEDD9 LRIG1 SEMA3D
ZSWIM5 CDK9 IGFBP3 HLA-E HELZ LRIG2 DHCR7 CXCL3 PLA2G1B TNIP1 CYP4F22 MMP11 ROS1 DCTN2 CCL13 EDA SLC38A5 IL2 FGFR3 IFNL2 AGBL2 SLC7A4 GRM5 IL4 TRPC3
NPS ANXA7 EDNRB NOP53 SMAD3 ADORA3 NPC1L1 GYPC PLA2G2A STYK1 AXL TUBG2 ITGB5 CD109 SLC7A11 PLEK EDN3 GLUD1 FTH1 CDNF NGB LGI3 CKB CCN3 MED13
BRDT HCN2 NANOG ENC1 IFNL1 IRF1 MARK3 MOG FTL PML MARK4 MX1 BUB1 COL14A1 ADARB1 CNP CAST GJB6 BUB1B KCNMA1 ADAM12 MAG GNAS NPY SMAD2
PSMB4 GAL3ST1 SLC16A3 INS PANX1 OCLN PSMD1 NCAM1 FDPS MBD1 RHOB TMPRSS5 EPO S100A6 FUS PC EDNRA HOXC11 GHRH AKR7A2 SLC44A1 PPP6R1 HSF2 MXI1 BBS1
UBE4A SPARCL1 MKNK2 MIR19A GLS EIF2S1 TACC3 KANK2 NGFR AURKB PDCD5 CHAT SMPD2 CH25H AZU1 CDCA7L CASP2 HK2 SLC16A7 TJP1 NTF3 CD55 CLDN5 PRMT2 ITGAM
NTRK1 CD68 SLC29A4 ADGRG1 TUBA1A PHF3 CCL3 NEU1 IFNL3 SLC12A6 RASAL2 PIK3CB MMP12 CA4 SCARB1 PNP ADNP ACTB NFE2L2 MIR15B CAPN2 ACTG1 FEZ1 C1S ITGB1
MAOB DNAH8 ATP23 FYN PTGDS EPHA5 GJB1 VIP TLR4 SAA4 CA2 OLIG1 GSR WWOX PBXIP1 MGAT5 ADCYAP1 PTK2B TLR3 NDUFA13 ERCC1 NOB1 ECT2 GRM1 PVALB
BDKRB1 UNC5A GAP43 ASPM LTA DAG1 STAG2 UPP1 CPT1C ALB ADGRB3 MYLK IFNG ASIC2 PGF HNRNPK ALDH1L1 METTL13 GJC2 AGER RNF2 TUBG1 MINPP1 EDN1 HOXC6
SGPP2 HSPA5 DLL1 LAMP1 CCL5 RELA SHH PPP1R13L CHSY1 IFNA2 NOS2 HAAO GRM2 MGAM RGS2 TGS1 ADAR ZEB1 DDIT3 TNFRSF1A ALKBH2 TK1 ALOX12 ASCL1 SOD1
STK26 TNR CD46 NTN3 EPHB3 INPP1 GJC3 IGFBP2 CREB3L1 STAU2 NPAS3 LGI2 SPP1 PRKN LOX TGM2 GAD2 SLC17A7 RIGI S100A4 PRND SERPINB1 EPHA4 PARP3 ERVW-1
DYNC1LI1 CCR2 DOCK9 PLAT NOX4 AP5M1 B3GAT1 SLC1A5 F11R CX3CL1 BEAN1 SYN1 CYSLTR1 PTPN4 FPR2 GJD2 A4GALT NKX2-2 LIN7A BMP4 PADI2 MAP3K2 ARPP19 KCNJ16 PLP1
ADGRB2 BDKRB2 KDR CD3D CP MPG C1QB CBX7 AQP3 HMMR MIR130B CARMIL1 PPIF PPP1R15A RECQL UGCG SLC16A4 ERRFI1 CRYZ THY1 NDUFB11 QKI ABCC4 CBS CHPF
HSP90B1 SLC38A1 NEFH SEPTIN7 MECP2 PLA2G6 ASPA ARHGDIA SUV39H1 PAX6 PENK B4GALT3 CKAP2 B4GALT2 HSF1 TLR2 NOG C1R ESR1 GCM1 CX3CR1 NRG1 SEMA3E GRIN2B GCLC
EEA1 GAD1 CXCL1 EPOR NOS3 CACNA1A VASN HJURP ERBB3 GPX1 ADAMTS4 AQP9 HMCN1 AQP1 NEFM PPP1R3F CTSD PRF1 CPE SDF4 RRM1 WNK2 MELK AADAT SCD
HES5 SHC3 AGT FFAR1 VBP1 PHGDH ABCB5 GLUD2 SOCS2 FADD EPHB2 ITPR2 ERO1A MIR95 ERBB4 BMP2 NTF4 ABL2 MAPK1 SLC11A2 PLEKHF1 MRAP LIFR RAMP3 SLC44A2
LGI4 CALU CXCR3 APOD PMEPA1 AGRP DBI DMD PPP1R3C PPP6R3 PYGB GPR183 PHYH DCK PYGL MYC RAB13 MAGEC1 API5 GPR39 PYGM SOX1 GPX4 PNKP DDB2
CD74 SLC12A7 SAMD9 ICAM2 GJB2 ETV4 CNTFR NKD2 LYN SH3GL2 GPX5 SCNN1D RTN4R NPPA USP18 GPR15 DBH VAMP3 CALB2 FKBP14 CHRNA4 PTPN3 MBTPS2 MARCHF7 IL10
EZR PSMA5 TARDBP CUL5 RPL19 BYSL KYNU MMP19 FOXM1 STARD6 CXCR2 SCARB2 CEBPB MIR10A GRIK1 NAV3 CYP2J2 GRM3 SCO2 RTN4 ADORA2B TSC2 NR3C1 MAP1B RNASEH2A
CDH11 METRN INPP4B SLC8A1 GEM CXCL2 ENDOG P2RY12 VEGFB STAT6 CALCA CD36 GJC1 NELFB KMO CTPS2 MMP20 FKTN PHF1 RLBP1 CDKN2D P4HA2 PARK7 CD81 FUT4
NPR1 CXCL9 PAX2 ELN SST RAMP2 CA13 EEF2 TICAM2 CDK5 TYK2 AKR1A1 NUTM1 GUCY2C MRPL12 SLC6A6 PRPS1L1 CST3 FMR1 YWHAG UPRT KLKB1 RGS16 NFIX CYSLTR2
TNFRSF1B BCAT1 SLC16A1 DGKZ DNMT3A KCNJ12 PIK3R1 CBL MAOA INA ADORA1 LPAR4 CSNK2A2 F8 TXN DOCK7 MCRS1 SLC1A1 BAK1 PANX2 PSMC1 RPL10 LCN2 DIO2 BLOC1S2
ABAT PFKFB3 SLC4A4 VAMP2 TUB SLC17A6 LGALS3 AURKA FAU PCNT SLC22A3 SLC13A3 ADAM19 PLCB3 NPPC ROCK1P1 CCNE1 CLN6 GCLM MYOC DNAJA1 QPRT ECHS1 NTSR2 TRPV4
CHST1 CTSA SPINT1 PIK3C3 SOCS3 CACNG4 TGFB3 VAV3 KCNJ8 ID4 IL17A IL1R1 NOS1 HTT GRIN2A DHFR DKK1 S1PR5 TAPBP CEBPD UCK2 BCAT2 OXGR1 F10 DIRAS1
NEUROD1 SOX10 CCR1 CCL4 STAU1 RD3 KEAP1 GOT2 RASD1 NEFL PCDH8 ATF6 CCN2 SLC38A2 HMOX2 MYD88 TRPC1 GRM4 OXTR NFKBIE ZFX VWF CYP46A1 PPIB HSPA14
PTGES DCTN1 VIPR1 AIRE CAMK2G GNA15 CTSG GNRH1 TRPV1 SLC8A2 PDYN CCNT1 CNTN6 TFPI RELN ANGPT1 GNA11 MMP25 ABCC8 MYL2 BIRC7 MALL EFNB2 LPA NEUROG2
HSPD1 PRSS3 CD200 NACA3P SUCLG2 PTPN6 OPRM1 LRRC8B LEP PLD1 GPER1 PICK1 UTRN BAG3 MSN FANCC GAMT AQP5 NTS NEUROG1 GPC1 PDPN GPR37L1 SNAP23 ERCC5
NFAT5 PSMC6 PTGS1 PRDX6 DHRS9 EPHA3 TXNL1 HYOU1 MYBL2 ESR2 TACR2 KLK6 TPGS2 CD34 DLG4 RHBG RDX CRYBA1 NFIA XPC PIN1 GSS ST8SIA2 EP400 NR1I2
S1PR3 SCN8A ABCG1 ID2 BOC BEST1 PHACTR4 PPM1M CADM3 IRF3 BEND3 CDK2AP1 CAMSAP1 VAX1 CD40 SOX9 NLRP1 LEPR SIN3B HSPB2 CCL20 IDE RAPGEF3 LAMB2 P2RY10
CPN1 CLDN11 RAPGEF4 KCNA1 TYR CHST11 ABCD2 SLC1A7 ADAM9 CORT CCL4L2 HAS1 FFAR4 MIR203A ADAMTS3 NACA MARCKS CCL4L1 PRDX3 NRCAM FASTK SULT1A4 SEPTIN3 ADRB2 EIF2B5
CR2 MEGF10 ASH2L FANCA TIMP4 EFNA3 ENTPD1 HBEGF SCNN1G DMBT1 MAPK11 EPHB1 ABCG4 C1QTNF4 CPEB1 PDCL2 ELANE INPP5A LIN9 OGDH GCSH OMG TRRAP ADA MARCO
FBP1 TCF12 HPSE SORL1 ALPL ZFY IFT122 CD79A TP53INP1 TIMP3 BMP7 CA10 ARF5 PDE1A ACO2 ALPG RHCG ALPP S100A13 VAV2 RAB31 GOT1 PDE4B ID3 TOP2B
MIRLET7D FAAH CISH PTPA RUVBL2 ZBTB45 NFIC EFNA5 RFXANK S100A1 RGS3 PSEN2 GRN NRTN KLK15 KCNJ11 PARG PNOC POMGNT1 SCNN1A CSNK2B PSENEN GNS LRP2 LAMP2
ACAN TMEM132D KCNK2 TJP2 SYT4 ID1 F5 DNMT1 GRM8 ASS1 FLYWCH1 EMX1 FANCD2 NSF HEXIM1 NOTCH4 FOXO1 CD47 HDLBP PTPRG NLGN1 MTR TSC1 MORF4 ANKRD2
OPALIN FOXJ1 COX4I1 PALLD CLDND1 ST3GAL3 STC2 HPGDS RCAN1 COX4I2 APOA2 RTN4IP1 ICA1 TRPA1 GUSB SMC1A IL18 IMPA1 CLN5 ENTPD5 APOC3 RARB DAGLA FLNA SLC40A1
IARS1 CNPY3 GHSR GLI4 CYP2C8 HDAC4 FSCN3 CR1 SLC6A4 NEO1 SDC2 MIR25 SLC1A4 FZD2 LPAR2 CPA6 CADM1 SLC6A8 ENPEP GSN LRP5 FLOT1 MIF TP53BP2 RHEB
LIX1 LINGO1 XYLT1 FGFR4 MIER1 EIF4G2 RHAG SELENOS TFAP2B ACOT7 MSI1 POU3F4 RBX1 BMF G6PD CCNDBP1 SERPINA3 KLF4 MAP2K1 CYP4A11 NHERF1 TNFAIP6 SLC7A5 PDZD4 TPMT
ENTPD4 LBP REST PA2G4 SEMA3F CNOT2 TLR1 SCN4B TNFSF8 KCNJ2 B3GALT4 NRXN3 LDHA TFR2 CD58 FZD1 SORT1 MCM3 SAA2 AVP CCND2 TCF7L1 LAMC1 VRK2 MXRA8
PPT1 CD86 SUCNR1 LRP1B CA1 MRC1 APLP2 PFKFB2 APBB1 MT1F OCM2 VAC14 CD9 NTSR1 GDF5 AURKC IL17RC SLC29A3 SLC17A9 OCM PITX3 ACP3 ATP1B2 HPGD JUND
MCM8 SPOCK1 ACD CTF1 WDR83 LINS1 ALDH1A1 NKD1 IL6R TIAM1 LSP1 CCNH KCNK10 KIAA1549 POU4F1 IDH2 SNX25 GRIN3B NTRK2 FOLH1 PFKM FXYD7 EPHX2 XPNPEP1 DDX21
RAP1A RAN SPATA21 PSAP INPP5D MPIG6B LRPAP1 HIPK3 CXCR1 CUL4A MIR214 DEK SMAD4 RIPK1 MIR223 AKAP13 POMC MAGI3 MIR27B CRY2 ABCD1 ADAM22 IFITM3 FZD9 BNIP3
NOTCH3 B4GALNT1 CAV3 HNRNPC SLC16A2 CD200R1 MTA2 DLAT CLDN1 GRIA3 E2F3 IL1RAP PIKFYVE UGP2 CASR PTPRC ODC1 ARSA CAV2 FLT4 PTCD2 ACO1 ANXA1 CHKA OSMR
GCDH PTCH1 CBR3 KHSRP AASDHPPT STAT5B DLD PTBP2 INSM1 CD163 FER SLC38A7 IGFBP4 PHACTR2 SERPIND1 ARF1 CHST15 HEXA AATF CIDEB ELOVL1 RALA EEF1A1 DDX11 CREBBP
NGEF TYROBP FOXQ1 GRIN2C PLAUR CXCL11 SH3KBP1 ADCY8 KYAT1 KLHL2 CPB1 NR2E1 CCR8 CD59 MST1R NME3 NME4 HEATR6 HTR1A DUOX1 CYP2E1 TRPC4 C3 DAAM1 GPRC5B
PPP1R1B KDM4C MEN1 STK38L MIR185 CYP2A6 EDN2 PDSS1 SLC38A6 FABP4 INSC SAXO4 NQO1 RAB3A CCDC86 HBP1 NCSTN IL33R KCNH3 FERMT2 SLC31A1 PPARD SRGN SMAD1 S100A9
PTPRJ SNCB EFNB3 HLA-C FCN3 YWHAQ BUB3 KCNA6 ZFP36 TPCN2 DNMT3L ARHGAP31 EFNB1 CLDN3 SLC17A8 B4GALT6 MEGF8 RBM3 CYP27B1 CA14 TRPV2 SLC9A9 YY1 SRSF5 AMOT
HTR1B GRIK4 PLXNA4 PLD6 RTKN IL36B FSIP1 IGKV1-17 CYTH1 DCN NUP107 MAP6 RPIA HSPB1 VEGFC ECE2 MT1A PIDD1 ELAVL3 MC1R FABP5 CLDN7 GRIA2 THBS4 GTF2I
KCNC1 PSMC3IP DPP7 AQP8 IL3 GMEB2 ISL1 APOA1 CLCN2 AR EFNA2 TRAP1 HDAC8 TPH1 EPHA7 MAPKAPK2 EZH2 SHANK2 DLG1 SLC16A8 IRF9 ENDOD1 ABCC2 LOXL2 AHNAK
OPRK1 UTS2 ARG1 CILK1 FCN2 KCNJ4 DLK1 XRN1 DOCK1 MAPKAP1 MT1X PLCB1 SLC46A1 CALR GAS2L1 CIP2A OGFR PKD1 GNAQ TNFSF12 AHSG PDK2 IL4R SLC18A3 GLO1
RMDN3 GPNMB NFATC3 S100A3 PI3 LRRK2 CNTNAP1 MASP1 LYZ EIF3M PKD1P6 DRD2 CSF1R SCD5 DYRK1A NFKBIB COMT OXA1L CDON SCN3A CSNK2A1 USF2 FGD1 ESM1 USP2
GML UBB NHS FERMT1 INCA1 SP100 KRAS LGALS7 CAPRIN1 HIF1AN PCDHGA10 IGFBP1 PAK6 NLRP3 RNASE3 ITPR3 EGLN3 ART3 IL27 LAMA2 MXD1 TGFBR1 MSI2 CASKIN1 HSPA9
DDC TNFRSF10A EN1 AKR1C3 MYT1 ITGA3 AICDA NDRG4 MAP2K3 HEXB HLA-DRB1 REL S100A11 EIF3A SPTLC2 GSTP1 MMP16 ESAM PHLPP2 TGFBR2
